NCI-H358
Homo sapiens, Harmonizome dataset Klijn et al., Nat. Biotechnol., 2015 Cell Line Gene CNV Profiles

Set type: cell line
Association: gene-cell line associations by copy number variation of gene across cell lines
Measurement: copy number variation by microarray

High copy number (1163):
CEP170P1, METTL14, PTPN13, AFF1, KLHL8, C4orf36, LOC100506746, SLC10A6, PDE6B, ATP5ME, MYL5, SLC49A3, CPLX1, PCGF3, LOC100129917, SEMA6D, SNORD116-6, SNORD116-21, SNORD116-10, SNORD116-12, SNORD116-5, SNORD116-7, SNORD116-9, SNORD116-8, SNORD116-4,
SNORD116-1, SNORD116-3, SNORD116-2, SNORD116-20, SNORD116-19, SNORD116-18, SNORD116-11, SNORD116-13, SNORD116-15, SNORD116-14, SNORD116-17, SNORD116-16, SNORD116-22, SNORD116-24, SNORD116-23, SNORD64, SNORD107, SNORD108, PWARSN, PWAR5, SNORD109A, PWAR6, SNORD116-25, SNORD116-27, SNORD116-26,
SNORD116-28, SNORD116-29, SHC4, SNHG14, PWAR1, EID1, SNURF, CEP152, SEC24D, COPS2, NDUFAF4P1, SECISBP2L, SNRPN, LOC645405, NPAP1, PWRN1, MAGEL2, LOC100128714, NDN, PWRN2, ARPP19, SOX5, CCSER1, MKRN3, MIR4508,
RNU6-34P, SEC24B-AS1, BANK1, MCUB, SETP20, UBE2D3, CFI, CASP6, PLA2G12A, MANBA, ELOVL6, TACR3, SEC24B, MIR576, LRIT3, CISD2, EGF, NDST4, SLC9B2, RRH, GAR1, PPP3CA, BDH2, CENPE, PDHA2,
HSPA4L, PLK4, MFSD8, SLC25A31, ANKRD50, MAD2L1, GRID2, SLC9B1, PPP3CA-DT, MIR1255A, MYO5A, MIR297, RNU6-35P, ENPEP, MIR2054, RAP1GDS1, PITX2, INTU, ADH4, FAT4, ABHD18, MIR5705, SCLT1, LOC100507053, LOC441035,
COL25A1, CXXC4, DSPP, ADH1B, ADH1A, ADH6, LINC00989, ADAD1, IL2, FOXA2, WDFY3, DKK2, ADH1C, PCNAP1, BLTP1, CFAP299, ADH5, PRDM5, UGT8, MIR577, LINC00261, ATOSA, ZGRF1, NAA11, GK2,
HSD17B13, PDE5A, WDFY3-AS2, PDLIM5, EMCN, NFKB1, ANK2, STPG2, GIMD1, AIMP1, MAPK10, TET2, PPA2, HPGDS, MIR302D, MIR302A, MIR302B, MIR302C, MIR367, DMP1, LARP1B, ARHGEF38-IT1, UNC5C, AP1AR, LOC100507209,
LARP7, METAP1, BMP3, FAM182B, MIR3684, SMARCAD1, IL21, INTS12, ARHGEF38, GSTCD, LEF1-AS1, TBCK, LINC01088, MYOZ2, NDNF, LOC645513, BMPR1B, TRAM1L1, FGF5, USP53, FABP2, ARLN, LINC01061, LOC100507306, NINL,
ARHGAP24, PGRMC2, KIZ, EIF4E, C4orf17, CAMK2D, PAPSS1, ADH7, SLC39A8, TRMT10A, ARSJ, MIR3687-1, MIR3648-1, TEKT4P2, MIR4452, FAM241A, NDST3, SNHG8, SNORA24, HSD17B11, H2AZ1, LOC256880, ABHD12, PRKG2, TRPC3,
NUDT9, MIR4451, CETN4P, DDIT4L, TNIP3, LINC01216, BBS12, AFG2A, NKX6-1, BMP2K, PAQR3, MIR5096, HADH, MIR1243, TIFA, ATOH1, SYNPO2, SEC31A, BMPR1B-DT, THAP9-AS1, RPL34, MTTP, PRSS12, THAP9, NEUROG2,
FGF2, IBSP, SMIM43, PP12613, MEPE, RPL34-DT, DNAJB14, BBS7, DAPP1, LAMTOR3, NUDT6, LIN54, HERC5, PIGY, LEF1, NKX2-2, LINC01091, JADE1, EXOSC9, C4orf54, CCNA2, ANTXR2, HSP90AB3P, QRFPR, NANP,
PCAT4, ALPK1, HERC6, CDS1, C4orf33, RASGEF1B, TSPAN5, ABRAXAS1, ZNF337, OSTC, SPARCL1, ABCG2, ANXA5, SPRY1, GLRA3, MRPS18C, PPM1K, NPNT, COPS4, ETNPPL, LOC100507487, PRDM8, LRBA, PLAC8, FAM13A-AS1,
HELQ, NAP1L5, RNU6-33P, HERC3, GPAT3, FAM13A, LINC00477, SPP1, SNCA, MAP9, PKD2, GINS1, TMEM150C, HPSE, SNCA-AS1, TDO2, ADAM29, TTC29, CTSO, ASIC5, MRPL1, GPRIN3, SCD5, FBXO8, GUCY1A1,
LINC00575, CEP44, OTUD4, ENOPH1, MIR920, MAB21L2, COQ2, SLC10A7, ANAPC10, ABCE1, MMRN1, POU4F2, LINC02909, XRN2, NPY2R, RPS3A, SNORD73A, MIR575, NKX2-4, LOC100506107, HPGD, GUCY1B1, TIGD2, LINC01432, SH3D19,
CNOT6L, INPP4B, USO1, G3BP2, USP38, CDKL2, PYGB, CCDC158, BCAT1, RCHY1, THAP6, HNRNPD, HNRNPDL, NUP54, LOC441025, LOC284788, SCARB2, SDAD1, CXCL9, CXCL10, LOC100506122, MIR548G, NAAA, SHROOM3, MIR4276,
STBD1, FBXW7, ART3, ODAPH, LOC100506253, MIR548AH, MIR4450, FAM182A, LOC100134868, PPEF2, CXCL11, MIR663AHG, MIR663A, PLRG1, IRAG2, LINC01094, MIR1269A, FRG1, LOC645177, LINC00290, LINC01095, HSP90AA6P, GRIA2, VEGFC, DCK,
CSN2, LSM6, LOC345051, FGB, SMAD1, STATH, CSN1S1, ANXA3, SULT1B1, CCNG2, FAM47E-STBD1, ADGRL3, TMEM144, NCOR1P1, LOC646890, CCNI, LOC340017, GLRB, GYPE, PDGFC, NEK1, UBA6, HTN3, SULT1E1, PRR27,
PARM1, LOC100507388, EPHA5-AS1, HTN1, CSN1S2AP, MOB1B, FGA, CSN1S2BP, FGG, BTC, MMAA, MIR3140, DDX60, LINC01098, FAM47E, UBA6-DT, GNRHR, LOC339975, GASK1B, ADAMTS3, EPHA5, TRIML1, GAB1, CSN3, LRAT,
FDCSP, ODAM, SLC4A4, NEIL3, MIR3139, MIR4799, CENPU, SEPTIN11, SH3RF1, C4orf51, CXCL13, LINC01060, PRMT9, AADAT, LOC100131826, HPF1, MIR4453HG, MIR4453, FREM3, SPATA4, TMEM184C, UGT2B4, TKTL2, TMA16, LOC285423,
PRIMPOL, SOWAHB, NAF1, DCHS2, NPY1R, ANXA10, CLCN3, TRIML2, DDX60L, AGA, LOC100505784, FAT1, STAP1, ASB5, SMARCA5-AS1, SMARCA5, ENAM, ZFP42, GYPB, GUSBP5, LOC100506085, GRSF1, JCHAIN, RUFY3, UTP3,
RBM46, MUC7, UGT2A3, HHIP-AS1, AMTN, CASP3, STOX2, FSTL5, NPFFR2, MIR21, TMPRSS11D, TMEM154, UGT2A1, INSM2, LOC100506272, UGT2B10, PRSS48, GYPA, UGT2A2, DNAI7, NPY5R, MARCHF1, TENM3, MIR4454, MND1,
GC, SMIM31, LOC100505685, EDNRA, ACSL1, PALLD, F11-AS1, ANP32CP, FHIP1A, SPCS3, KLKB1, DCLK2, MIR548AG1, F11, HHIP, TECRL, GK3, MFAP3L, TMPRSS11A, MTNR1A, KRAS, TRAPPC11, ZNF827, LOC401134, CENPC,
SLED1, HSP90AA4P, SPMIP2, CBR4, OPRPN, TRIM2, KLHL2, AREG, FAM149A, CIBAR1P2, WWC2-AS2, MSMO1, MIR578, FLJ38576, CPE, ETFDH, C4orf46, APELA, AMBN, MGC45800, TMEM192, TRIM60, FNIP2, RPL29P2, CABS1,
ARFIP1, TIGD4, TMPRSS11GP, EFNB3, SMR3A, SMR3B, ETFRF1, DNAH2, LOC731424, LOC100507258, UGT2B28, RBIS, ANKRD17, TMPRSS11F, TUBD1, CYP4V2, MIR3688-1, MIR3688-2, UGT2B7, GATB, PPID, ANXA2P1, TLR3, TMEM88, KDM6B,
NAA38, YTHDC1, CFAP97, TMPRSS11B, LOC550113, SYT14P1, SFRP2, LOC728040, MIR1305, MIR3945, FTLP10, UGT2B11, LINC01093, MIR4455, FHDC1, WRAP53, LOC284023, RWDD4, EPGN, TMEM131L, IRF2, TMPRSS11BNL, RPS6KB1, SCARNA21, DCTD,
CHD3, CYB5D1, CXCL2, AFM, CA13, RAPGEF2, TRIM61, ALB, FAM218A, RNF175, GALNTL6, EREG, RASSF6, LCORL, LOC391722, COX18, LOC389247, ING2, KCNAB3, PPBPP2, CXCL3, TRAPPC1, RNFT1, TLR2, SLC25A4,
AFP, E2F5, CXCL5, MTHFD2L, NCAPG, HELT, TMPRSS11E, LOC728175, UGT2B15, FBN1, CTBP1-DT, LOC100130872, PPBP, FAM184B, SPOCK3, FRAS1, CXCL1, PF4, MAEA, LOC100133461, PF4V1, LRRCC1, CNTROB, CTBP1, CTBP1-AS,
MIR378D1, DCAF16, LDB2, MIR4275, CXCL6, RUNX1T1, MED28, AFAP1-AS1, SLIT2-IT1, USP17L30, LOC100288392, USP17L21, USP17L28, USP17L22, USP17L20, LOC650293, USP17L5, USP17L29, USP17L26, USP17L27, USP17L24, USP17L25, HMX1, USP17L19, USP17L17,
USP17L15, USP17L13, USP17L12, USP17L11, USP17L10, USP17L18, FAM90A26, USP17L9P, USP17L6P, SORBS2, CRMP1, C4orf50, ZBED11, LINC01085, FGFBP1, LAP3, ZNF704, BST1, CXCL8, CD38, FBXL5, FGFBP2, LOC391636, TADA2B, GRPEL1,
TAPT1-AS1, TBC1D14, CC2D2A, RAB28, CPQ, SLIT2, NKX3-2, LINC01097, WFS1, LINC01096, GABRG1, AFAP1, LOC100505912, UVSSA, DRD5, MYH10, JAKMIP1, HSP90AB2P, SLC2A9, RGS12, PROM1, TAPT1, CPEB2, LOC100129931, CFAP184,
ACOX3, CLRN2, HGFAC, QDPR, ADGRA3, EVC, LOC285484, CPZ, CPEB2-DT, TRMT44, COX7B2, SNORA72, GBA3, TMED11P, RPL30, FLJ35816, SPON2, LRPAP1, STX8, KCNIP4, CCDC42, DOK7, NTN1, PPP2R2C, SLC34A2,
ARL9, MFSD6L, MIR218-1, GAK, EVC2, PSAPL1, WDR1, CEP135, ADRA2C, GPR78, BOD1L1, MIR548I2, SRP72, MIR5091, RNF212, TMEM175, ZNF718, LOC389199, ZNF518B, ZNF595, LINC00955, MIR3138, RCVRN, GAS7, RALYL,
PIK3R5, STIM2, MSANTD1, WSCD1, PIK3R6, TBC1D19, NDEL1, HTT, FAM86EP, PPAT, PAICS, CCDC149, SEL1L3, ZBTB10, SPDYE4, DGKQ, SMIM20, LINC01587, CLNK, KIAA0232, AASDH, GABRA2, ZNF876P, STK32B, GUCY2D,
ZNF732, NOP14-AS1, DHX15, MIR573, KCNIP4-IT1, C1QTNF7, NOP14, SLC75A1, SORCS2, MIR4798, MIR4274, MIR571, ERICH5, IMPA1, ATP6V0D2, SPMAP2L, FLJ46284, PIGG, ZNF141, SLC10A5, GRK4, ZFAND1, FIP1L1, CNBD1, MIR95,
ABLIM2, IDUA, SLC26A1, FGFRL1, FLJ36777, SDC2, ABCA11P, HTT-AS, CCKAR, GABRA4, ZNF721, MIR572, CFAP52, STX18-AS1, RNF222, ERVMER34-1, HOPX, SOD3, SCFD2, EXOC1, PPARGC1A, RPL26, KRABD2, HTRA3, PCDH7,
SPINK2, NSD2, USP43, SEPSECS-DT, CHMP4C, CRACD, ARAP2, LINC01618, ANAPC4, ZC2HC1A, ADD1, PAG1, CRIPAK, LOC93622, SEPSECS, LGI2, ALOX15B, IL7, PI4K2B, LOC100507054, PACRGL, STX18, NSG1, ZBTB49, SLC30A9,
MIR4449, SNORA26, DANCR, RBPJ, DCAF4L1, PKIA, SH3TC1, IGFBP7-AS1, LOC644145, CFAP99, SLC7A13, TRIQK, CYTL1, NDUFAF6, FAM53A, BEND4, LOC100128288, LETM1, MAN2B2, LYAR, SCARNA22, MXD4, MIR4800, HAUS3, LINC02906,
ODF4, SNX16, ZCCHC4, HEY1, TMEM128, FABP5, IGFBP7, KCTD8, FAM193A, REST, TMEM33, ZFYVE28, TNIP2, OTOP1, HS3ST1, ATP8A1, USP46-DT, USP46, SH3BP2, CNGB3, ARHGEF15, GRXCR1, PDCL2, PGM2, RIDA,
SHISA3, MSX1, RNF4, RASL11B, CLOCK, NELFA, MIR943, GABRB1, MRFAP1, MTDH, SRD5A3-AS1, NOA1, POLR2B, TMEM165, GNPDA2, GUF1, LOC100506486, N4BP2, MIR3150B, MIR3150A, LOC344967, LOC286149, YIPF7, PABPC1P2, POLN,
TPTE, LOC100506538, DCUN1D4, ASPNAT, DEFB131A, PGCKA1, LOC100506827, LRRC66, PHOX2B, PDS5A, DTHD1, SGCB, SPATA18, DCAF4L2, CIBAR1-DT, NICOL1, RELL1, SRD5A3, ACVR2A, LOC100508631, NMU, ORC4, MRFAP1L1, BLOC1S4, S100P,
CDRT15P1, COX10-DT, TBC1D1, FABP12, POP1, C8orf33, MIR1255B1, PMP2, FARP2, SEPTIN2, SPAG16, FABP9, RBM47, CPNE3, FGFR3, PTTG2, MIR1208, UBE3A, LIMCH1, KDR, SLBP, TMEM129, MBD5, STMN2, MIR4802,
ERBB4, EMC2, NWD2, FABP4, USP40, EIF3E, SNORD115-41, SNORD115-40, MIR4438, COMMD8, RHOH, WWP1, LNX1, CORIN, KCNS2, KLF3-AS1, ZNF252P, TACC3, ZNF252P-AS1, TP53INP1, RSPO2, TXN2, CWH43, PLEKHF2, SNORD115-39,
SNORD115-42, KLF3, TMED10P1, SNORD115-47, SNORD115-48, NSUN7, LNX1-AS1, GIGYF2, SNORD109B, ATP10D, RMDN1, RPL21P44, APBB2, ZAR1, FRYL, MIR4801, RFC1, KCNJ13, NFXL1, CNGA1, GEM, TMEM156, DIS3L2, CUL3, KIT,
SLC10A4, TLR10, TLR1, DGKD, SNORD115-43, QTMAN, LNX1-AS2, SNORD115-44, SNORC, UCHL1, TBC1D3P1-DHX40P1, CHIC2, LOC100506974, MIR3133, ZEB2, KLHL5, STK25, KHDRBS3, FAM114A1, PID1, TLR6, MIR574, OCIAD2, NGEF, R3HCC1,
SNORD115-36, SNORD115-37, SNORD115-38, WDR19, UBE2K, SNORD115-35, NPPC, MAP2, SMIM14, GSX2, NEB, NIPAL2, MIR562, MIR1471, SNORD115-45, MIR548H3, PARD3B, VIL1, ARHGAP15, CHRNA9, ARL5A, SYBU, PDGFRA, OCIAD1, DOCK5,
SNORD115-33, SNORD115-34, SNORD115-32, KYNU, GAL3ST2, HS3ST3A1, LOC100130451, UGDH-AS1, MMP16, KIF5C, RHOBTB2, PDE6D, COPS7B, ZNF706, SNORD115-30, SNORD115-31, DOCK10, MIR5591, PTH2R, LOC100507156, TRIP12, SAG, FBXO36, USP37, CPS1,
SLAIN2, CNOT9, NIPAL1, UGDH, KLB, LOXL2, ACKR3, PLCD4, RIF1, CHMP7, GABRB3, CYP27A1, FAM168B

Low copy number (441):
FOXB1, URAD, PDX1, LINC00543, CDX2, ATP5F1EP2, DAND5, AADAC, ATP1B2, LOC374890, GOLGA2P9, ZNF492, ZNF98, ZNF729, LINC01233, ZNF257, ZNF676, ZNF208, NFIX, GADD45GIP1, LOC100507384, ZNF99, TP53, LYL1, UNC13A,
ADGRL1, COL13A1, LOC100507373, RAD23A, PRKACA, ASF1B, SAMD1, SUGP2, MIR5589, RDH8, C19orf67, NR1H3, ACP2, DDB2, LINC02716, RTBDN, ACCSL, C3P1, CHST1, CACNA1A, HAUS8, RNASEH2A, DDX39A, ADGRE5, PRDX2,
JUNB, LDLRAD3, SYCE2, MIR5684, BEST2, CALR, FARSA, GCDH, MIR5695, ARMC6, SLC25A42, TMEM161A, MEF2B, BORCS8-MEF2B, BORCS8, LOC113230, GET3, KLF1, MIR3973, FLT3, PALM3, TPM4, MYO9B, SNORD41, TRIR,
TNPO2, COL5A3, DDA1, MRPL34, ACCS, GTPBP3, ANO8, NR2C2AP, RFXANK, HOOK2, AP1M1, FAM32A, HSH2D, CIB3, MAST1, RAB8A, LINC00856, PAX2, PLVAP, CALR3, CHERP, ABHD8, NCAN, EPS15L1, C19orf44,
PRDM11, TRMT1, LOC648044, FBXW9, SUGP1, DNASE2, ZMIZ1, HAPLN4, TM6SF2, DHPS, MAU2, TEKTL1, TMEM59L, HIF1AN, PACSIN3, ARFGAP2, CREB3L1, CRY2, MAPK8IP1, LINC00661, TSPAN18, KLHL26, ALX4, CRLF1, LINC00905,
IQCN, MIR3188, JUND, LSM4, PRR5L, RPS24, AFAP1L2, LOC399886, AKAP8, MIR640, CELF1, MPV17L2, RAB3A, WDR83, WIZ, MIR1470, RASAL3, LOC100507144, REX1BD, OR4S1, LOC100128568, RANBP3, NACC1, PPAN-P2RY11, PPAN,
SNORD105, SNORD105B, SHFL, ANGPTL6, P2RY11, AKAP8L, PGLYRP2, KIAA1549L, DGKZ, MYO1F, SLC29A3, CPAMD8, EIF3G, DNMT1, IFI30, OR1I1, PIK3R2, MAST3, OLFM2, SLC35C1, CD82, RFX2, CASP14, IER2, LRP4-AS1,
GATAD2A, STX10, C11orf96, FCHO1, WDR83OS, MYOD1, ANKLE1, MAN2B1, BRD4, IL27RA, SYDE1, SLC35E1, KCNC1, UBA52, EXT2, SH3PXD2A, HACL2, CHAT, BST2, COLGALT1, FREY1, FAM241B, FAM180B, NDUFS3, C1QTNF4,
NDUFB7, KBTBD4, ALKBH3-AS1, KXD1, TRIP10, SH2D3A, TMEM38A, CSTPP1, RGL3, SLC1A6, CDC37, MIR1181, PGPEP1, PDE4C, MDK, MIR4688, MAP1S, CHRM4, PEX16, RAB3D, EPOR, SWSAP1, TMEM205, CCDC159, PLPPR2,
TP53I11, CDKN2D, POLR3A, MTCH2, LOC729966, UCA1, LARGE2, CRTAC1, SLC18A3, ADAMTS10, TYK2, TSPAN16, S1PR2, LRP4, MIR3189, SLC1A2, ELAVL3, OR4C3, PTPMT1, KCNMA1, ALKBH3, SH2D4B, CRTC1, MVB12A, GDF15,
MIR129-2, LOC221122, PRKCSH, ODAD3, MIR670, MIR670HG, MED26, SEC14L1P1, LBX1-AS1, LBX1, XAB2, PCP2, PET100, CAMSAP3, DUSP29, S1PR5, SMIM7, NOTCH3, STXBP2, BABAM1, MLLT1, KLF2, FBXL14, LMO2, ZMIZ1-AS1,
USHBP1, COMMD9, AP1M2, CYP4F8, NR2F6, OCEL1, KAZALD1, SH3PXD2A-AS1, SFXN3, PDZD7, GPR108, CYP4F3, CYP4F12, ZNF653, FKBP8, C3, CYP4F11, CDH23, MIR4322, PDE4A, USE1, SLC44A2, LOC100653137, RLN3, RFX1,
TWNK, LZTS2, MRPL43, KRI1, SEMA4G, ICAM1, MIR608, WNT5B, NDUFB8, ELL, ISYNA1, SSBP4, LRRC25, IL12RB1, GOLGA7B, BRME1, OR4C45, ECSIT, MCEMP1, OR4A47, TLX1NB, ARRDC2, TSSK6, HOMER3, RAPSN,
DUSP13B, NEUROG3, DDX49, USH1C, NDUFA13, TMEM221, ATG4D, MIR1238, MIR24-2, MIR23AHG, SYT13, RETN, EPHX3, CNN1, ABCC8, ZSWIM4, DLG5, TRIM44, PIN1, ANGPTL8, MRPL4, DCAF15, CKAP5, PODNL1, QTRT1,
CYP4F2, ICAM5, ICAM4, EMX2OS, GOLGA7B-DT, F2, TNFSF14, NXNL1, NAT10, SNORD67, CC2D1A, MIR5582, MIR27A, ILF3, ILF3-DT, DLG5-AS1, CYP4F22, PNPLA6, C19orf38, NANOS3, TMED1, SEC31B, MIR181D, MIR181C, MIR23A,
DNM2, MIR4748, MIR199A1, LOC100131132, VWA2, ELOF1, DOCK6, AMBRA1, LINC00942, VAV1, FJX1, TLX1, ITFG2, FKBP4, NRIP2, LINC00857, ANXA11, MOXD2P, LOC283440, ZNF408, CARM1, TUB, KANK2, ZGLP1, UNC5B,
PSAP, SLC25A23, TTC17, B3GNT3, MIR638, MIR346, AGBL2, OTOG, EMX2, COPE, KCNN1, PHF21A, FCER2, MKI67, CCDC124, NRIP3, C11orf91, UNC5B-AS1, TRAPPC5, LPAR2, YJEFN3, CLEC17A, KDM4B, CD44, CLEC4G,
C19orf53, YJU2B, RPL18A, JAK3, SNORA68, SLC5A5, MRI1, TACR2, PBX4, TIMM29, YIPF2, KEAP1, TUBB4A, DENND1C, ASCL3, TMEM9B
